Organism: Homo sapiens
Source: Enrichr library Rummagene transcription factors
Set type: gene sets mined from supplementary tables of open-access papers
Resource: https://rummagene.com/

Genes (32):
AHRR, AP1S3, ATAD3A, ATAD3B, ATAD3C, BAG4, BBOF1, CA13, CA5B, CDK4, CUZD1, MAMDC4, NIF3L1, NUP133, PAQR6, PARP16, PCDHGA5, PCDHGA7, PIK3C2B, PLEKHA1, PPWD1, PRRT1, PSMG2, RAB1A, RNF224,
RUFY2, SAAL1, TVP23B, TVP23C, TVP23C-CDRT4, WDR36, ZZEF1

Gene list: PMC9691391-7945884.f3.pdf-276-ENSG00000134954 ETS1
Study: PMC9691391
